Organism: Homo sapiens
Source: DGIdb

Targets (22):
- ABCB1 (ATP binding cassette subfamily B member 1): PharmGKB
- ABCG2 (ATP binding cassette subfamily G member 2 (JR blood group)): NCI
- AFP (alpha fetoprotein): NCI
- AMPD1 (adenosine monophosphate deaminase 1): PharmGKB
- ATIC (5-aminoimidazole-4-carboxamide ribonucleotide formyltransferase/IMP cyclohydrolase): NCI
- DHFR (dihydrofolate reductase): NCI
- FOLR1 (folate receptor alpha): DTC, TTD
- FOLR2 (folate receptor beta): DTC
- HSD17B10 (hydroxysteroid 17-beta dehydrogenase 10): DTC
- ITPA (inosine triphosphatase): PharmGKB
- LEP (leptin): NCI
- LPL (lipoprotein lipase): NCI
- MTR (5-methyltetrahydrofolate-homocysteine methyltransferase): PharmGKB
- MTRR (5-methyltetrahydrofolate-homocysteine methyltransferase reductase): PharmGKB
- MYC (MYC proto-oncogene, bHLH transcription factor): NCI
- SLC19A1 (solute carrier family 19 member 1): GuideToPharmacology, PharmGKB, TTD
- SLC46A1 (solute carrier family 46 member 1): GuideToPharmacology, TTD
- TLR4 (toll like receptor 4): PharmGKB
- TNF (tumor necrosis factor): NCI
- TYMS (thymidylate synthetase): PharmGKB
- TYMSOS (TYMS opposite strand RNA): PharmGKB
- XDH (xanthine dehydrogenase): NCI

Compound: FOLIC ACID
